# guanylate cyclase activity

Organism: Caenorhabditis elegans
Source: Gene Ontology annotations
Aspect: molecular function
Evidence codes: EXP inferred from experiment; IBA biological aspect of ancestor; IDA direct assay; IEA electronic annotation; ISS sequence or structural similarity

Catalysis of the reaction: GTP = 3',5'-cyclic GMP + diphosphate.

Genes annotated directly (8):
- daf-11 (Receptor-type guanylate cyclase daf-11;guanylate cyclase): enables, EXP PMID:24015261; IEA; IBA; ISS PMID:10790386
- gcy-12 (Receptor-type guanylate cyclase gcy-12): enables, IDA PMID:9096403; IEA; IBA
- gcy-18 (Receptor-type guanylate cyclase gcy-18): enables, IEA; ISS; IBA; ISS PMID:16415369
- gcy-23 (Receptor-type guanylate cyclase gcy-23): enables, IEA; ISS; IBA; ISS PMID:16415369
- gcy-28 (Receptor-type guanylate cyclase gcy-28): enables, IDA PMID:9188508; IEA; IBA
- gcy-36 (Soluble guanylate cyclase gcy-36): enables, IEA; IBA; ISS PMID:10790386
- gcy-8 (Receptor-type guanylate cyclase gcy-8): enables, IDA PMID:27062922; IEA; IBA; ISS PMID:16415369
- odr-1 (guanylate cyclase): enables, IEA; ISS; IBA; ISS PMID:10774726

Genes annotated directly: enables, IEA (4):
acy-2 acy-1 acy-3 acy-4

Genes annotated directly: enables, IEA; ISS; IBA (19):
gcy-1, gcy-11, gcy-13, gcy-14, gcy-15, gcy-17, gcy-19, gcy-20, gcy-21, gcy-22, gcy-25, gcy-27, gcy-29, gcy-3, gcy-4, gcy-5, gcy-6, gcy-7, gcy-9

Genes annotated directly: enables, IEA; IBA (6):
- gcy-31 (Soluble guanylate cyclase gcy-31;guanylate cyclase)
- gcy-32 (Soluble guanylate cyclase gcy-32)
- gcy-33 (Soluble guanylate cyclase gcy-33;guanylate cyclase)
- gcy-34 (Soluble guanylate cyclase gcy-34)
- gcy-35 (Guanylate cyclase domain-containing protein;Soluble guanylate cyclase gcy-35)
- gcy-37 (Soluble guanylate cyclase gcy-37)

Identifier: GO:0004383
Synonyms: guanylyl cyclase activity
Parent terms: is a cyclase activity; is a phosphorus-oxygen lyase activity
